short-rib thoracic dysplasia 7 with or without polydactyly
Mus musculus, Alliance of Genome Resources disease annotations

An asphyxiating thoracic dystrophy that has material basis in homozygous or compound heterozygous mutation in the WDR35 gene on chromosome 2p21.1.

Identifier: DOID:0110090
Synonyms: short rib-polydactyly syndrome 5; short rib-polydactyly syndrome type V; SRPS5; SRTD7
Parent terms: is a asphyxiating thoracic dystrophy; is a autosomal recessive disease; is a digenic disease
Evidence codes: IEA electronic annotation; TAS traceable author statement

Associated genes (1):
- Wdr35 (WD repeat domain 35): implicated via orthology, IEA based on WDR35 (Hsa) | implicated, TAS (Wdr35<yeti>) PMID:21473986
